Organism: Homo sapiens
Source: Enrichr library DepMap WG CRISPR Screens Broad CellLines 2019
Set type: genes whose CRISPR knockout reduces the fitness of a cancer cell line
Resource: https://depmap.org/

Genes (289):
AAAS, ABCB10, ABCG1, ABHD17A, ACLY, ACOT12, ACSL3, ACTR3, ACTR5, ADAT3, ADNP, AMBRA1, ANKRD11, APOC1, ARHGEF7, ARID2, ARID3A, ARMC6, ASCL5, ASNS, ATP1B3, ATP5MC1, ATXN7L3, BBS1, BCDIN3D,
BOLA2, BRAT1, BRIP1, BTAF1, BTF3, C16orf86, C19orf25, CA5A, CAMLG, CAND1, CAPRIN1, CASC3, CBLN1, CCDC78, CCNC, CCP110, CCS, CDK12, CDK4, CEACAM6, CENPP, CEP135, CEP55, CEPT1, CHLSN,
CMIP, COA5, COA6, COIL, COQ7, COX11, COX16, CPAMD8, CS, CSDE1, CSH2, CTAGE9, CTU1, CWC25, CYB5R4, CYFIP1, CYP4F11, DDX19B, DERL2, DHX29, DNAJB6, DOLPP1, DPH1, DPH2, DPH5,
DPPA2, DPPA5, DPY30, ECT2L, EFR3A, EGFR, EGLN2, EIF2AK4, EIF3J, ELMO2, ELOF1, EMC2, EP300, EPC2, ERCC4, EXOC2, FAM219A, FBXL12, FDX1, FECH, FIS1, FOXL2, FOXM1, FSAF1, FUBP1,
GOLGA8N, GPATCH1, GPHRA, GPI, GTF2H2, GTF3C3, H2AC18, H2AC7, H2BC15, H3-3B, HNRNPF, HS6ST1, IGSF3, INTS12, IPO5, IRF2BP2, ITGA3, ITGB1, JHY, KCNJ4, KCTD10, KCTD5, KEAP1, KHDC4, KIAA1143,
KIF15, KIF18B, KIF20A, KIF22, KIF2C, KLF16, KLHDC8A, KPNA6, KRTAP10-9, LARP1, LARP4, LCE1E, LENG1, LIMS1, LIN37, LIN52, LIN54, LINC02875, LSM14A, LTBP3, LUC7L2, MAD2L1BP, MAPRE1, MARCHF5, MARK2,
ME2, MEAF6, MED24, MED25, METTL15, MEX3A, MINDY2, MOK, MRPS28, MSRB1, MYB, NAGLU, NDUFAF7, NDUFB3, NFATC2IP, NIPBL, NISCH, NPIPA5, NSMCE4A, NSRP1, OGA, OR1E2, OR4D1, OR4N2, OR7G2,
OST4, OVOL2, PAGR1, PALB2, PAXIP1, PCED1B, PEF1, PEX1, PIK3CA, PIK3R2, PLEKHN1, POLQ, POLR2M, PPIAL4G, PPP6R2, PPP6R3, PRAMEF5, PRODH, PRODH2, PSAT1, PSG8, PSMF1, PTDSS1, PTMA, RAB10,
RAB18, RAB4A, RAB7A, RAC3, RBM4, RBSN, RFFL, RFK, RHPN1, RPL13A, RPP25L, RPS10, RRAGA, RRAGC, SAMD4B, SAP130, SDHAF1, SETD5, SGPP1, SHLD1, SIRPA, SLC16A5, SLC1A5, SLC2A1, SLC4A5,
SLX1A, SMAGP, SMG8, SMUG1, SMURF2, SNAI2, SNRPA, SOX9, SP1, SPDYE1, SPNS1, SREK1, SSB, ST20, STN1, SUDS3, TAF6L, TBL1XR1, TBP, TDP2, TEAD3, TEPSIN, TIPARP, TMEM167A, TMEM240,
TMT1A, TOX4, TP63, TPM4, TRAF2, TRIM49C, TRIP13, TSC2, TSC22D2, TULP1, TWF1, TXNDC17, UBE2C, UBE2G2, UBE2O, UBE2Z, USE1, USH1G, USP17L5, USP19, UTP6, VCPIP1, VPS45, VPS4A, VPS52,
VPS54, WDR48, WDR54, WDR83OS, WDR88, XPOT, YPEL1, YWHAZ, ZACN, ZDHHC7, ZNF133, ZNF254, ZNF469, ZNF728

Gene list: HSC-2
